hsa-miR-3131
Homo sapiens, Harmonizome dataset TargetScan Predicted Nonconserved microRNA Targets

Link: http://www.targetscan.org/cgi-bin/targetscan/vert_70/targetscan.cgi?mirg=hsa-miR-3131
Set type: microRNA
Association: target gene-microRNA associations predicted using nonconserved miRNA seed sequences
Measurement: association by computational motif search

Genes (86):
- SERTAD1 (SERTA domain containing 1)
- TTC38 (tetratricopeptide repeat domain 38)
- NUP210L (nucleoporin 210 like)
- VAMP1 (vesicle associated membrane protein 1)
- ZNF714 (zinc finger protein 714)
- DCAF8L1 (DDB1 and CUL4 associated factor 8 like 1)
- EDDM3A (epididymal protein 3A)
- TMPPE (transmembrane protein with metallophosphoesterase domain)
- ABL1 (ABL proto-oncogene 1, non-receptor tyrosine kinase)
- MTRF1L (mitochondrial translation release factor 1 like)
- LARP6 (La ribonucleoprotein 6, translational regulator)
- NIPA1 (NIPA magnesium transporter 1)
- MYL4 (myosin light chain 4)
- NLE1 (notchless homolog 1)
- EEF2 (eukaryotic translation elongation factor 2)
- SNRNP25 (small nuclear ribonucleoprotein U11/U12 subunit 25)
- CARD19 (caspase recruitment domain family member 19)
- GET1 (guided entry of tail-anchored proteins factor 1)
- RERE (arginine-glutamic acid dipeptide repeats)
- LMO1 (LIM domain only 1)
- ELOVL5 (ELOVL fatty acid elongase 5)
- CLCN3 (Cl-/H+ antiporter 3)
- SELENOI (selenoprotein I)
- C14orf180 (chromosome 14 open reading frame 180)
- OSBP2 (oxysterol binding protein 2)
- SRA1 (steroid receptor RNA activator 1)
- DUSP8 (dual specificity phosphatase 8)
- SECTM1 (secreted and transmembrane 1)
- GRK3 (G protein-coupled receptor kinase 3)
- DLL1 (delta like canonical Notch ligand 1)
- NME3 (NME/NM23 nucleoside diphosphate kinase 3)
- HPSE (heparanase)
- TRPS1 (transcriptional repressor GATA binding 1)
- HERC2 (HECT and RLD domain containing E3 ubiquitin protein ligase 2)
- PGPEP1 (pyroglutamyl-peptidase I)
- DPYD (dihydropyrimidine dehydrogenase)
- FOXN3 (forkhead box N3)
- MAPKAP1 (MAPK associated protein 1)
- P2RX1 (purinergic receptor P2X 1)
- WDR5 (WD repeat domain 5)
- UNC13A (unc-13 homolog A)
- LIN7C (lin-7 cell polarity scaffold C)
- PPIA (peptidylprolyl isomerase A)
- DDX3Y (DEAD-box helicase 3 Y-linked)
- SLX4 (SLX4 structure-specific endonuclease subunit)
- R3HDM4 (R3H domain containing 4)
- C9orf85 (chromosome 9 open reading frame 85)
- RBKS (ribokinase)
- SMAD7 (SMAD family member 7)
- RAB14 (RAB14, member RAS oncogene family)
- ISX (intestine specific homeobox)
- MOBP (myelin associated oligodendrocyte basic protein)
- TBC1D3B (TBC1 domain family member 3B)
- CNTNAP2 (contactin associated protein 2)
- FBXO31 (F-box protein 31)
- NISCH (nischarin)
- LHFPL4 (LHFPL tetraspan subfamily member 4)
- ZNF620 (zinc finger protein 620)
- NCS1 (neuronal calcium sensor 1)
- PNN (pinin, desmosome associated protein)
- ZNF672 (zinc finger protein 672)
- ADA2 (adenosine deaminase 2)
- ASB1 (ankyrin repeat and SOCS box containing 1)
- PDAP1 (PDGFA associated protein 1)
- DAP (death associated protein)
- ZNF587 (zinc finger protein 587)
- TNFRSF13B (TNF receptor superfamily member 13B)
- C11orf87 (chromosome 11 open reading frame 87)
- DENR (density regulated re-initiation and release factor)
- CBY2 (chibby family member 2)
- DCLRE1C (DNA cross-link repair 1C)
- CRTAM (cytotoxic and regulatory T cell molecule)
- KDM4B (lysine demethylase 4B)
- PARVG (parvin gamma)
- APH1A (aph-1A gamma-secretase subunit)
- DMWD (DM1 locus, WD repeat containing)
- CACNB1 (calcium voltage-gated channel auxiliary subunit beta 1)
- RRP36 (ribosomal RNA processing 36)
- SHD (Src homology 2 domain containing transforming protein D)
- HSPB7 (heat shock protein family B (small) member 7)
- PRUNE1 (prune exopolyphosphatase 1)
- ZNF536 (zinc finger protein 536)
- KCNK17 (potassium two pore domain channel subfamily K member 17)
- DACH2 (dachshund family transcription factor 2)
- LITAF (lipopolysaccharide induced TNF factor)
- PABPC1L2A (poly(A) binding protein cytoplasmic 1 like 2A)
